protein-N-terminal glutamine amidohydrolase activity
Mus musculus, Gene Ontology annotations

Catalysis of the reaction: N-terminal L-glutaminyl-[protein] + H2O = N-terminal L-glutamyl-[protein] + NH4+. This reaction is the deamidation of an N-terminal glutamine residue of a protein.

Identifier: GO:0070773
Synonyms: NtQ-amidase activity
Parent terms: is a hydrolase activity, acting on carbon-nitrogen (but not peptide) bonds, in linear amides; is a catalytic activity, acting on a protein
Aspect: molecular function
Evidence codes: IBA biological aspect of ancestor; IDA direct assay; IEA electronic annotation

Genes annotated directly (1):
- Ntaq1 (N-terminal glutamine amidase 1): enables, IDA PMID:19560421; IEA; IBA
